NPAS2 (neuronal PAS domain protein 2)
Homo sapiens, ChEA3, ARCHS4 co-expression library

Content: the 300 genes whose expression follows the factor's most closely across public RNA-seq samples

Co-expressed genes (300):
CCDC82 MYH15 PLA2G5 TOMM7 AK1 SPC24 PSMA7 HNRNPDP1 GPX1P1 GLIS1 ZNF674 IRX3 HMGN2P25 DDX51 PMS2P1 CDHR4 HMGN2P6 GRIN3B KCTD18 CD320 GSTM4 RTN4 UBA52 FHL2 RASGRP3
DDTL TSPAN10 TRIM16L SPATA31A7 MOK NCS1 ANKRD20A3P NPAP1 B4GALT5 FDXACB1 SMCO3 FBXO47 EVA1A ODCP ATG10 YBX1P1 PPARG PCBP2 NCEH1 TRNP1 FOSL1 ZNF839 EDC3 TMCO1 SPATS2L
FUT1 ITGA3 ACTN4 EPHA2 OSMR FFAR1 HMGN2P3 BSND CFLAR CEBPZ GTF2H3 ANKLE1 CBX4 COL13A1 PYGB RDH13 EPN1 B3GALT6 ZNF70 ZNF395 ERRFI1 GRPEL1 PLCD3 GTF2H2C EEF1DP3
ITGA2 KIF1C MTND4P6 RASD2 ACSL6 TAF10 MYOF COL27A1 MARK4 RRBP1 FLNB STAU1 MPRIP VAMP5 SMAD3 GRTP1 MAP4K4 ERI3 TNFRSF21 RAB11FIP5 LRP5 LAMB1 BACE2 SYNJ2 ORC4
RPSAP36 SH3PXD2A TADA3 LCP1 HSPA4L MTCL2 WWTR1 RBM28 HCAR1 NIBAN2 CD151 SCAMP4 ROCK2 GNB5 POLR2J3 ARHGEF28 LTBR SHB SLC25A26 AARD PLOD3 EPS8L2 CEP170B BEGAIN DOCK2
ITPR3 FKBP10 KIFC3 NGEF LAPTM5 SAMD4B PANO1 EHBP1 CSTB MXRA7 LMNTD1 MICAL2 BCAR1 NFIC CLCC1 ASPH BAIAP2L1 PPFIBP1 CAVIN3 HCLS1 CD53 CKAP4 MLPH ZBTB8A SYDE1
CDC42EP1 PLOD1 ARHGAP30 LTBP3 RAI1 NT5E WIPF1 FERMT3 RMND5B ATP1A1 SDCCAG8 KCNMA1 BTK CDC42BPB LAMA5 PATE4 H3-3A SERPINE2 OAF SLC12A4 PTPRK CACNB3 IQGAP3 PTPN6 CYB5R3
CHPF SEMA4G MICAL3 DNAJC5G GNG12 ABCC3 GIPC1 MYO1C LIMD2 LIPH LYN ARHGAP29 PVR CAPN2 RAC2 MINK1 NRP1 PITRM1 CD37 PTPN3 NHERF2 INF2 LSP1 CNGA1 TRAM2
IRAK1 HLF CORO1A ISOC2 ERBB3 AP1S3 SSUH2 AFG2A PARVG MYO1G NOMO2 CAMK2N1 MTBP PLEC MOCOS CNTNAP1 LGALS3BP PLOD2 POFUT1 ITGB2 BCAR3 GNA11 RNF207 BCL2L2 TINAGL1
MALL CSPG4 PMEPA1 PLEKHM1P1 TMEM184B B3GNT3 SEMA4B KIAA1549L ABCC2 FNDC3B AMIGO2 FRMPD4 RCSD1 PTPN14 MATN3 WAS RPL13AP7 HOXD11 ARHGAP45 IKZF1 BPIFB2 NPAP1P3 PPP1R13L ALDH1A3 LAMB2
NCF4 STX1A SMTN IGFBP4 FMNL2 PTPRM CLSTN1 GREM2 EPB41L1 SLC7A6OS BCL9L GPSM3 PHLDA1 DAB2IP SERINC2 SYK MAFK SPRY4 AHNAK2 HCK TGFA MCFD2 NCKAP1L ICAM3 DOK3
ITGA1 EXT1 LAMC1 KRT16P3 SLC39A14 STK26 LDHB PLAUR SASH3 TEAD1 FBLIM1 MGAT5B FAM78A SEC23A APP ARHGAP4 AFAP1 CRIM1 GPC1 TRIO ITIH2 ZNF114 DOCK8 SHC1 NCKAP1
